CK1G2
Homo sapiens, Harmonizome dataset Kinase Library Serine Threonine Kinome Atlas

casein kinase 1, gamma 2.  (NCBI Entrez Gene Database, 1455)

Set type: kinase
Association: substrate-kinase associations from high-thorughput phosphoproteomics data
Measurement: protein phosphorylation by PSPA

Genes (100):
STK4, NEXN, RNF213, EIF2B5, NUCLEOLIN, ARHGDIB, ARHGDIA, TXLNG, MIER1, CCDC18, PRKN, VTN, CYTIP, ZEB2, SENP6, EIF5, DNAJC1, TUBB3, HP1BP3, YLPM1, TAOK3, PJA2, FAM174C, DYNC2I1, NPHP1,
RAB11FIP1, LTV1, TOR1AIP1, STRN4, F5, KAT6A, ZNF608, NEBL, GTF2I, SF3B2, CRAMP1, TMEM115, PGRMC1, NFKBIA, CDC37L1, WASHC2C, WASHC2A, ARHGAP9, POLR2E, EEF2K, SLC9A5, SLC12A7, PHLDB2, BBX, PHF14,
TCOF1, CEBPZ, SLC12A4, KIAA1328, BRWD1, SFSWAP, NUP98, XPC, ERICH4, C14orf93, FLVCR2, SNAPC5, CLSPN, PCM1, FKBP15, MAP1B, ZBTB7A, ILF2, ADCY9, XRCC1, ENTR1, EMD, SYNPO2, ZEB1, CPD,
FAM174B, RRM2B, HIRIP3, ZC3H15, VCP, CPLX1, NEMF, CHD4, PRDM16, LRRC66, NEB, RCN2, CLASP2, EEF1B2, SNN, GPAM, TBC1D2B, ZBTB1, LAT2, FER, MCRS1, EIF3B, ANXA5, SETD1B, MTRES1
